Relations of Homo sapiens LINC01198 in curated interaction databases, through Pathway Commons

LINC01198 interacts with NEDD4 (BioGRID) [PMID 31469661]; PTEN (BioGRID) [PMID 31469661].